Organism: Danio rerio
Source: Gene Ontology annotations
Aspect: cellular component
Evidence codes: IBA biological aspect of ancestor

Genes annotated directly (1):
- srgn (serglycin): is active in, IBA

GO term: mast cell granule
Coarse, bluish-black staining cytoplasmic granules, bounded by a plasma membrane and found in mast cells and basophils. Contents include histamine, heparin, chondroitin sulfates, chymase and tryptase.
Identifier: GO:0042629
Parent terms: is a lysosome
